Organism: Rattus norvegicus
Source: Gene Ontology annotations
Aspect: biological process
Evidence codes: ISO sequence orthology

Genes annotated directly (3):
- Agpat5 (1-acylglycerol-3-phosphate O-acyltransferase 5): acts upstream of or within, ISO
- Fabp1 (fatty acid binding protein 1): acts upstream of or within, ISO
- Scp2 (sterol carrier protein 2): acts upstream of or within, ISO

Further genes annotated to more specific terms (107):
- Aadac (arylacetamide deacetylase)
- Abhd12 (abhydrolase domain containing 12, lysophospholipase)
- Abhd12b (abhydrolase domain containing 12B)
- Abhd16a (abhydrolase domain containing 16A, phospholipase)
- Abhd16b (abhydrolase domain containing 16B)
- Abhd2
- Abhd6
- Acsl1 (acyl-CoA synthetase long-chain family member 1)
- Acsl4 (acyl-CoA synthetase long-chain family member 4)
- Acsl6 (acyl-CoA synthetase long-chain family member 6)
- Agmo (alkylglycerol monooxygenase)
- Agpat2 (1-acylglycerol-3-phosphate O-acyltransferase 2)
- Apoa2 (apolipoprotein A2)
- Apoa5 (apolipoprotein A5)
- Apob (apolipoprotein B)
- Apobec1 (apolipoprotein B mRNA editing enzyme catalytic subunit 1)
- Apobr (apolipoprotein B receptor)
- Apoc1 (apolipoprotein C1)
- Apoc3 (apolipoprotein C3)
- Apoe (apolipoprotein E)
- Apof (apolipoprotein F)
- Arv1 (ARV1 fatty acid homeostasis modulator)
- Awat2 (acyl-CoA wax alcohol acyltransferase 2)
- Blvra (biliverdin reductase A)
- Cat (catalase)
- Cav1 (caveolin 1)
- Cav3 (caveolin 3)
- Cd36 (CD36 molecule)
- Cd36l1 (CD36 molecule like 1)
- Ces1d (carboxylesterase 1D)
- Cps1 (carbamoyl-phosphate synthase 1)
- Cpt1a (carnitine palmitoyltransferase 1A)
- Cyp2e1 (cytochrome P450, family 2, subfamily e, polypeptide 1)
- Dagla (diacylglycerol lipase, alpha)
- Daglb (diacylglycerol lipase, beta)
- Dbi (diazepam binding inhibitor, acyl-CoA binding protein)
- Ddhd2 (DDHD domain containing 2)
- Dgat1 (diacylglycerol O-acyltransferase 1)
- Dgat2 (diacylglycerol O-acyltransferase 2)
- Dgat2l6 (diacylglycerol O-acyltransferase 2-like 6)
- Dgka (diacylglycerol kinase, alpha)
- Dgkb (diacylglycerol kinase, beta)
- Dgkd (diacylglycerol kinase, delta)
- Dgke (diacylglycerol kinase epsilon)
- Dgkg (diacylglycerol kinase, gamma)
- Dgkh (diacylglycerol kinase, eta)
- Dgki (diacylglycerol kinase, iota)
- Dgkk (diacylglycerol kinase kappa)
- Dgkq (diacylglycerol kinase, theta)
- Dgkz (diacylglycerol kinase zeta)
- Faah (fatty acid amide hydrolase)
- Fabp2 (fatty acid binding protein 2)
- Fabp4 (fatty acid binding protein 4)
- Fitm2 (fat storage-inducing transmembrane protein 2)
- G6pc1 (glucose-6-phosphatase catalytic subunit 1)
- Gk (glycerol kinase)
- Gpam (glycerol-3-phosphate acyltransferase, mitochondrial)
- Gpat2 (glycerol-3-phosphate acyltransferase 2, mitochondrial)
- Gpat3 (glycerol-3-phosphate acyltransferase 3)
- Gpat4 (glycerol-3-phosphate acyltransferase 4)
- Gpihbp1 (glycosylphosphatidylinositol anchored high density lipoprotein binding protein 1)
- Gpr146 (G protein-coupled receptor 146)
- Gpr82 (G protein-coupled receptor 82)
- Gpx1 (glutathione peroxidase 1)
- Gykl1 (glycerol kinase-like 1)
- Il6st (interleukin 6 cytokine family signal transducer)
- Insig1 (insulin induced gene 1)
- Insig2 (insulin induced gene 2)
- Lipa (lipase A, lysosomal acid type)
- Lipc (lipase C, hepatic type)
- Lipe (lipase E, hormone sensitive type)
- Lipg (lipase G, endothelial type)
- Lmf1 (lipase maturation factor 1)
- LOC134486712 (platelet glycoprotein 4-like)
- Lpgat1 (lysophosphatidylglycerol acyltransferase 1)
- Lpin1 (lipin 1)
- Lpin2 (lipin 2)
- Lpl (lipoprotein lipase)
- Lypla2 (lysophospholipase 2)
- Mecp2 (methyl CpG binding protein 2)
- Mgll (monoglyceride lipase)
- Mir423 (microRNA 423)
- Mogat1 (monoacylglycerol O-acyltransferase 1)
- Mogat2 (monoacylglycerol O-acyltransferase 2)
- Mogat3 (monoacylglycerol O-acyltransferase 3)
- Mttp (microsomal triglyceride transfer protein)
- Nkx2-3 (NK2 homeobox 3)
- Pcsk9 (proprotein convertase subtilisin/kexin type 9)
- Pla2g15 (phospholipase A2, group XV)
- Pla2g4a (phospholipase A2 group 4A)
- Plaat3 (phospholipase A and acyltransferase 3)
- Plb1 (phospholipase B1)
- Plce1 (phospholipase C, epsilon 1)
- Pnlip (pancreatic lipase)
- Pnliprp1 (pancreatic lipase-related protein 1)
- Pnliprp2 (pancreatic lipase related protein 2)
- Pnpla1 (patatin like domain 1, omega-hydroxyceramide transacylase)
- Pnpla2 (patatin like domain 2, triacylglycerol lipase)
- Pnpla3 (patatin like domain 3, 1-acylglycerol-3-phosphate O-acyltransferase)
- Ptpn11 (protein tyrosine phosphatase, non-receptor type 11)
- Scd (stearoyl-CoA desaturase)
- Sel1l (SEL1L adaptor subunit of SYVN1 ubiquitin ligase)
- Sirt1 (sirtuin 1)
- Slc22a4 (solute carrier family 22 member 4)
- Slc27a5 (solute carrier family 27 member 5)
- Tmem68 (transmembrane protein 68)
- Tnxb (tenascin XB)

GO term: acylglycerol metabolic process
The chemical reactions and pathways involving acylglycerol, any mono-, di- or triester of glycerol with (one or more) fatty acids.
Identifier: GO:0006639
Synonyms: acylglycerol metabolism; glyceride metabolic process; glyceride metabolism
Parent terms: is a neutral lipid metabolic process; is a glycerolipid metabolic process
Child terms with annotated genes: triglyceride metabolic process (81); acylglycerol acyl-chain remodeling (1); diacylglycerol metabolic process (25); monoacylglycerol metabolic process (15); acylglycerol biosynthetic process (30); acylglycerol catabolic process (33)
